# B cell proliferation

Organism: Sus scrofa
Source: Gene Ontology annotations
Aspect: biological process
Evidence codes: IEA electronic annotation; ISS sequence or structural similarity

The expansion of a B cell population by cell division. Follows B cell activation.

Genes annotated directly (2):
- MEF2C (myocyte enhancer factor 2C): involved in, ISS
- CD40LG (CD40 ligand): involved in, IEA; ISS

Genes annotated directly: involved in, IEA (9):
- CD70 (CD70 molecule)
- CD79A (CD79a molecule)
- CTPS1 (CTP synthase 1)
- HSPD1 (heat shock protein family D (Hsp60) member 1)
- NFKBIZ (NFKB inhibitor zeta)
- PCYT1A (phosphate cytidylyltransferase 1A, choline)
- PTPRC (protein tyrosine phosphatase receptor type C)
- RASGRP1 (RAS guanyl releasing protein 1)
- VAV1 (vav guanine nucleotide exchange factor 1)

Further genes annotated to more specific terms (2):
- GAPT (GRB2 binding adaptor protein, transmembrane)
- CD19 (CD19 molecule)

Identifier: GO:0042100
Synonyms: B lymphocyte proliferation; B-cell proliferation; B-lymphocyte proliferation
Parent terms: is a B cell activation; is a lymphocyte proliferation
Child terms with annotated genes: B cell proliferation involved in immune response (2)
